Organism: Homo sapiens
Source: ChEA3 tissue library, pancreas
Content: genes co-expressed with the factor in samples of this tissue

Co-expressed genes (300):
NELL2, NEFL, MSI1, HES5, NEUROD4, SLIT1, RFX4, POU3F4, SOX3, POU3F2, CELSR2, DBX1, HOXD3, UNCX, SOX1, VANGL2, NCAN, CRB2, FAM181A, POU3F3, GSX2, PAX3, HOXD4, MEX3B, DPYSL5,
PCDH19, FGFBP3, SEMA5B, MARCKS, SALL1, CNTN2, TUBB2B, NHLH1, NEFM, GFRA1, SLC6A5, CAMKV, AF165138.7, IGDCC3, EDA2R, LRRC4B, SDK2, AC009336.19, SPATA18, BRSK1, SCRT2, NRXN3, HOXD1, LRCH2, DISP3,
STMN4, ASF1B, GREB1, CDKN1C, SSXP10, ROBO2, NEUROG1, PDX1, LHX5, ARVCF, SCRT1, HOXA4, RCOR2, MEIS3, PLD3, DCX, HS6ST2, LAP3P2, SOX2, FAM171A2, IGFBP2, RP11-344L21.1, MAF, LLGL1, CELF3,
TPTE2, IRF2BPL, LHFPL1, PTCHD4, RPRM, OTP, P2RX3, SOX11, FAM131B, WSB1, CDIP1, PCDH8P1, SP8, FRMPD2B, ADORA2A, PHF21B, CXXC4, MPPED1, EFS, ZMAT3, FIGNL2, NDNF, MEGF10, FAM219A, AGT,
AUTS2, FNDC5, FAM181B, IGF2, CACNA2D1, HES6, ELAPOR2, FOXA2, KDM6B, P2RX4, GFRA3, ARID3A, RASA4, RP11-325K19.6, RTN4RL1, AP000445.1, PPP6R2P1, ABAT, TENM3, TENM4, VWA5B2, SLC29A4, SPSB4, CNTFR, IGLVIV-59,
GRIK5, HOXB1, KIF5C, SEZ6L, ARRDC4, ZFTA, BCAM, LBX1, NEURL1, OR5M3, RRM2B, TLX3, LMX1A, TMEM63C, MID1IP1, RP11-216N14.5, PTGDR2, GABRA5, GPR50, CTNNA3, TLCD4, HOXC4, TP53INP1, RP11-40A7.2, PRKAB2,
GPC2, REM2, RP11-385M4.3, TMEM47, SHROOM2, HAPLN4, RAP1GAP2, RP11-815I9.3, AC104131.1, MAN1A1, CADM3, ROBO1, PROC, IGSF1, RBMY1J, EFNB3, KCNT2, TFAP2B, CRABP1, FAM174B, FTCD, PAX7, KCNH6, PBXIP1, SBK1,
SALL2, CECR2, AC079325.5, BTG2, C2orf69P3, TMEM178A, SOX21, LRRN1, ALLC, PCDHA10, NPHS1, PAX4, ST6GALNAC5, CCDC8, CDC50A, PDPN, PLXNC1, DDC, CCDC60, ZIC1, PCDHB5, B3GALT2, TMEM132B, CDO1, NEUROD1,
NELL1, PTPRD, DENND2A, MYCL, ELFN1, RARB, ADGRA1, JPH3, INSM1, RTL5, ERMN, WDR86, AC138647.1, TRAPPC13P1, KCTD8, RP11-96L14.8, RP11-344E13.1, RP11-31K23.1, GALNT16, CDKN1A, DBX2, RP11-1281K21.1, MAGED4, CARTPT, TNFRSF10C,
PTCH1, MKRN4P, PNMA3, CHGA, SSBP3, ACSS3, MAP6, SLC44A5, ZSCAN18, CPZ, KIF1A, RBM46, DACH1, SEZ6L2, CD200, CTNND2, LRAT, ZKSCAN1, JPH4, LIN7A, DEUP1, REC8, LAMP1, ALPK3, PCDHGA11,
AMACR, NINL, GTF2I, BTG1, GPC4, NDN, KCNH8, GLT8D2, MOB1B, GRIK3, PHF8, RDH12, RAD1P2, CRELD1, SPTSSB, APPL2, CERS4, NYAP1, XKR7, HSPA2, KCTD12, GDF3, MOXD1, HS3ST4, NACAD,
MLXIPL, GIPR, ADGRG4, MYT1, CBFA2T2, RIMBP2, CAMK2N1, GCNT1, RP5-961K14.1, IP6K2, WSCD2, DLG4, MYCN, TTYH1, EVX2, KLHDC8B, FGD4, SMTNL2, HES1, CHODL, PHC1, TMEM132E, AQP10, SMAD9, CRISPLD1

Transcription factor: NHLH2 (nescient helix-loop-helix 2)
